CHAMP1 (chromosome alignment maintaining phosphoprotein 1)
Homo sapiens, ChEA3 tissue library, colon

Content: genes co-expressed with the factor in samples of this tissue

Co-expressed genes (300):
PABIR2, PRPF8, TMEM201, TYMS, KHSRP, POM121C, NUP188, TWNK, PAICS, PRPS1P2, UTP4, SIX4, ZNF142, PPRC1, E2F3, KIF18B, FOXM1, HNRNPA3, BCL9L, DNAAF5, PA2G4, PLK1, PTBP1, ATIC, FJX1,
EEF1A2, GANAB, GEMIN4, GAL, PSME3, SLC35F3, RP13-685P2.7, GTF3C4, RBM14, CYCSP10, MKI67, PFAS, PDP1, RP11-326C3.16, HOXC9, FOSL1, MDC1, HMGA1, DHX33, TSPAN5, CDC20, NUCLEOLIN, RAC3, POM121, ELAVL1,
SETD1A, BYSL, MAGEA2, POMGNT2, TMEM221, GAMT, RAD23B, R3HDM1, PRMT5, TRIM28, B3GALNT1, EIF5B, MTHFD1L, IPO4, PABPC1, UBE2FP3, NACC1, SRM, SHCBP1, BNIP3P11, MSTO2P, TPX2, NAT10, TFDP1, SSRP1,
SOX12, CKAP2L, SRSF2, POLR3G, SRP68, SNRNP200, HCFC1, LRFN1, ASPNAT, SYNCRIP, TSSK5P, GART, SH2D5, GCSH, TICRR, RP11-110I1.5, HBE1, DUSP7, SF3A1, SPINDOC, TCOF1, QSOX2, PROSER2, TOP1, TUBA1B,
SLC41A1, EIF1AD, TUBGCP3, CAD, DNMT1, HASPIN, PNO1, KPNB1, MIEF1, DIAPH1, PRRC2A, FUBP3, YARS1, KPNA2, AKAP12, EIF4G1, LARP1, SMARCD1, GTSE1, EIF5A, UBFD1, HSP90AB1, RP11-564D11.3, M1AP, NOP2,
SMPD4, CHERP, PLEKHN1, QSER1, ABCC1, ASIC1, VARS1, NOL6, HNRNPD, CDT1, AC112497.1, CTD-2010I16.1, ELFN2, MAGEA3, BCORL1, PABPC4, RAD54L, RNPS1, TSLIG3A, UBAP2L, POLR2A, SAMD4B, PATL1, WASF1, SKA3,
CARM1, NOC2L, LAPTM4B, ZNF384, ESPL1, STIP1, RPA1, FBXO41, TACC3, CTD-2318O12.1, TUBB, CTU2, KPNA3, FBXO5, ANKRD52, DPH2, CASP2, SLC27A6, ZIC2, POPDC3, GABRQ, DCAF1, NAF1, BRPF1, MYBBP1A,
MAGEB2, SNAPC4, SLC25A22, USP39, ARL14EPL, RP11-248C1.4, LRRC59, SERTAD2, CILP2, CDCA5, LRRK1, WNT10B, SLC7A5, GTF2H2C_2, HS6ST2, KRTAP2-5P, IFNL3P1, RECQL4, INCENP, OTX1, SCGB3A2, TUBG1, ONECUT3, DRC2, RNF182,
SLC10A4, MAGEB17, CTXN1, RNF26, UBE2O, RP11-562I5.1, CCT8, YRDC, SCARB1, KHDRBS1, DDX46, CDK2, GPR3, AP3S1, CCT7, DIRAS1, EXOSC9, FUS, RP11-530A18.1, PPP2R2C, SCRN1, FARSA, MCM5, CDCA8, RP11-216L13.21,
CDR2L, GTPBP3, KIFC1, NALF2, CSAG3, ATXN2L, MCTS2, ANKRD40, SRRM1, BOP1, RRP9, CDK4, USP14, MYEOV, AURKB, NT5DC2, LHX2, KLHL17, ARHGAP11A, ENTREP3, CNOT6, NKX2-8, PSMD5, WBP11, LRIT3,
HNRNPM, PNPLA5, NR2F2, PARP2, ANKRD11, MCIDAS, GTSF1, ATAD3A, DBNDD1, CDC6, ZNF281, SRP72, ALYREF, MYBL2, NME1, FBXL16, LTB4R2, HPRT1, RAB38, UTP3, RP11-242D8.2, POLE3, PIGW, TECTA, PCNX3,
PKN3, NUDT5, NPW, TTI1, IPO9, PSAT1, RRS1, RP11-381E24.1, GNAT2, RP11-21I4.3, HEATR6, GNL2, FANCG, GFY, SMG7, MCM6, CHD5, CHTF8, CFAP46, CDC25B, MRTO4, DROSHA, RUMY4, XPO5, MCMBP
